Organism: Homo sapiens
Source: Human Reference Atlas ASCT+B tables
Organ: large intestine
References: PMID:32160523 PMCID:PMC7155934; https://doi.org/10.1016/j.immuni.2020.02.001

Gene markers (2):
PTGDR2 ITGAM

Protein markers (2):
- PTGDR2 (prostaglandin D2 receptor 2)
- ITGAM (integrin subunit alpha M)

Cell type: eosinophil, large intestine
Located in: gut associated lymphoid tissue (GALT)/lamina propria; crypt; dermal skin-associated lymphoid tissue; subcutaneous skin-associated lymphoid tissue
